Phenotype: decreased dendritic spine length
Species: Mus musculus
Database: Mouse Genome Informatics, Mammalian Phenotype annotations of single-gene genotypes
Description: decrease in the distance from the base to head of a dendritic spine
Identifier: MP:0020511
Parent terms: is a abnormal dendritic spine length

Genes whose perturbation gives this phenotype (7):
- Bbs4 (Bardet-Biedl syndrome 4): Bbs4<Gt1Nk>/Bbs4<Gt1Nk> PMID:31479441
- Bbs5 (Bardet-Biedl syndrome 5): Bbs5<tm1b(EUCOMM)Wtsi>/Bbs5<tm1b(EUCOMM)Wtsi> PMID:31479441
- Cul3 (cullin 3): Cul3<em1Limi>/Cul3<+> PMID:33727673
- Filip1 (filamin A interacting protein 1): Filip1<tm1Msat>/Filip1<tm1Msat> PMID:25220605
- Frmd5 (FERM domain containing 5): Frmd5<em#Yuw>/Frmd5<em#Yuw> PMID:38228891
- Supt16 (SPT16, facilitates chromatin remodeling subunit): Supt16<em1Hguo>/Supt16<+> PMID:36226587
- Trap1 (TNF receptor-associated protein 1): Trap1<em1Iimcb>/Trap1<em1Iimcb> PMID:39333440
